Disease: microcephaly with intellectual disability
Species: Homo sapiens
Database: GenCC gene-disease validity submissions
Identifier: MONDO:0100200

Genes (1):
- MCPH1 (microcephalin 1): definitive (autosomal recessive, ClinGen) PMID:20978018 PMID:25870538; strong (autosomal recessive, PanelApp Australia) PMID:12046007 PMID:15199523
